microRNA set: PYGL
Species: Homo sapiens
Database: miEAA, miRTarBase mature

microRNAs (4):
hsa-miR-93-5p, hsa-miR-155-5p, hsa-miR-92a-3p, hsa-miR-10a-5p
